Pathway: insulin
Species: Homo sapiens
Database: INOH, ConsensusPathDB

Genes (78):
AKT1, AKT2, AKT3, BAD, EIF4A1, EIF4A2, EIF4E, EIF4EBP1, EIF4G1, EIF4G3, ELK1, FKBP1A, FOXO1, FOXO3, FOXO4, FOXO6, GRB2, GSK3B, GYS1, GYS2, HRAS, INS, INSR, IRS1, IRS2,
IRS4, KRAS, MAP2K1, MAP2K2, MAPK1, MAPK3, MLST8, MTOR, NRAS, PDPK1, PIK3CA, PIK3CB, PIK3CD, PIK3R1, PIK3R2, PPP2R1A, PPP2R1B, PPP2R2B, PPP2R2C, PPP2R3A, PPP2R3B, PPP2R5A, PPP2R5B, PPP2R5C, PPP2R5D,
PPP2R5E, PRKAA1, PRKAA2, PRKAB1, PRKAB2, PRKAG1, PRKAG2, PRKAG3, PTEN, PTPA, RHEB, RPS6, RPS6KB1, RPTOR, SFN, SHC1, SHC2, SHC3, SOS1, SOS2, TSC1, TSC2, YWHAB, YWHAE, YWHAG,
YWHAH, YWHAQ, YWHAZ
